# DNA metabolic process (GO:0006259)

Organism: Caenorhabditis elegans
Source: WormEnrichr library GO Biological Process GeneRIF Predicted zscore
Set type: genes predicted for the term from their co-expression with genes already linked to it

Genes (200):
aap-1 adr-1 ama-1 ani-1 apc-1 apc-17 apr-1 aspm-1 athp-1 athp-2 atl-1 atm-1 attf-3 B0511.12 bltp-2 bmk-1 brf-1 btf-1 C28A5.1 C32D5.10 C50B6.3 C50F2.2 capg-1 ccar-1 ccep-97
cdc-5L cfim-2 cip-2A citk-2 cku-70 clk-2 cmtr-1 cpsf-1 ctf-4 cyk-4 D1044.6 daf-15 dcap-2 dcr-1 depd-5 dhc-1 dna-2 dnsn-1 dog-1 dpy-28 drsh-1 duo-1 duo-3 efl-1 ekl-6
emb-5 evl-14 F25G6.9 F26G1.1 F54B3.1 fcd-2 gcn-2 gei-6 gex-3 glp-1 gon-4 gsox-1 hcp-1 hcp-2 hcp-4 hcp-6 him-1 hira-1 hrpk-2 hsr-9 icp-1 ints-1 ints-2 ints-4 ints-7
isw-1 klp-19 knl-2 let-363 let-418 let-711 lex-1 lin-13 lin-35 lin-36 lin-49 lin-5 M03C11.3 mask-1 mat-1 math-33 mcd-1 mcm-10 mcm-2 mcm-3 mcm-7 mel-28 mes-4 met-2 mip-2
mre-11 msh-6 mtk-1 mtr-4 mut-7 nefr-1 nfi-1 nmy-2 nop-1 npp-10 npp-14 npp-15 npp-21 npp-3 npp-6 npp-8 orc-1 orc-4 pcaf-1 phf-10 pig-1 plk-1 pold-1 pole-1 polq-1
ppm-1.D pqe-1 pqn-59 prp-8 R119.1 R11D1.1 rad-50 rcor-1 rgr-1 rha-1 rict-1 rif-1.1 rig-4 rmh-1 rod-1 rpb-2 rrf-3 rsa-2 rtel-1 sas-1 scc-1 scc-2 scc-3 sep-1 set-2
set-5 sftb-1 sin-3 smc-3 smc-4 smc-6 smgl-2 smrd-1 snpc-4 snrp-200 spd-2 spd-5 spdl-1 spr-5 spt-16 spt-5 srgp-1 sumv-1 sur-2 swsn-7 T16G12.6 T24B8.7 taf-1 tbcd-1 tbck-1
teg-4 thoc-2 tim-1 tmem-131 top-2 tra-2 trcs-2 trr-1 ubr-5 ulp-2 unc-40 unc-71 usp-48 vps-18 W09D6.1 xpo-1 Y35H6.3 Y48G1C.8 Y53F4B.9 Y57A10A.4 Y77E11A.7 ythc-2 zen-4 ZK688.5 zyg-9
